Organism: Xenopus laevis
Source: Alliance of Genome Resources disease annotations
Evidence codes: IEA electronic annotation

Associated genes (11):
- csf3.L (colony stimulating factor 3 L homeolog): implicated via orthology, IEA based on CSF3 (Hsa)
- csf3.S (colony stimulating factor 3 S homeolog): implicated via orthology, IEA based on CSF3 (Hsa)
- epx.L (eosinophil peroxidase L homeolog): implicated via orthology, IEA based on EPX (Hsa)
- fip1l1.L (factor interacting with PAPOLA and CPSF1 L homeolog): implicated via orthology, IEA based on FIP1L1 (Hsa)
- fip1l1.S (factor interacting with PAPOLA and CPSF1 S homeolog): implicated via orthology, IEA based on FIP1L1 (Hsa)
- il1b.L (interleukin 1 beta L homeolog): implicated via orthology, IEA based on IL1B (Hsa)
- il1b.S (interleukin 1 beta S homeolog): implicated via orthology, IEA based on IL1B (Hsa)
- il5ra.L (interleukin 5 receptor subunit alpha L homeolog): marker via orthology, IEA based on IL5RA (Hsa)
- il5ra.S (interleukin 5 receptor subunit alpha S homeolog): marker via orthology, IEA based on IL5RA (Hsa)
- pdgfra.L (platelet derived growth factor receptor alpha L homeolog): implicated via orthology, IEA based on PDGFRA (Hsa)
- pdgfra.S (platelet derived growth factor receptor alpha S homeolog): implicated via orthology, IEA based on PDGFRA (Hsa)

Further genes annotated to more specific terms (281):
abcc2.L, abcg2.L, abcg2.S, abl1.L, abl1.S, ace.L, aicda.L, aicda.S, ak2.L, ak2.S, akr1c3.L, alb.L, alb.S, ankrd27.L, ap3b1.L, apoe.L, apoe.S, arpc1b.L, arpc1b.S, asxl1.L, asxl1.S, b2m.L, b2m.S, bcl10.L, bcl10.S,
bcl11a.L, bcl11a.S, bcl2.L, bcl2.S, bcl2l10.L, bcl2l10.S, bcl2l2.L, bcl2l2.S, bcl6.L, bcl6.S, brd2.S, btk.L, c5.L, calr.L, calr.S, capn14.L, capn14.S, cbl.L, cbl.S, cbx7.L, cbx7.S, ccdc50.L, ccdc50.S, ccn1.L, ccn1.S,
ccnd1.L, ccnd1.S, ccnd2.L, ccnd2.S, cd40.L, cd40.S, cd40lg.L, cd40lg.S, cd79b.L, cd86.L, cd86.S, cebpe.L, cebpe.S, clpb.L, copz1.L, copz1.S, crp.2.L, crp.2.S, crp.4.L, crp.L, csf3r.L, ctla4.L, ctla4.S, cxcl10.L, cxcl10.S,
cxcl9.S, cxcr4.L, cxcr4.S, cyba.L, cyba.S, cybb.L, cybc1.L, cyp1a1.L, cyp1a1.S, cyp2c8.2.L, cyp2c8.L, cyp2c8.S, cyp2d6.S, cyp3a5.L, dclre1c.S, dicer1.L, dicer1.S, dkc1.L, dock8.L, dpyd.L, dsg2.L, dsg2.S, eng.L, eng.S, ephx1.L,
ephx1.S, ercc1.L, ercc2.L, ezh2.L, ezh2.S, f13a1.L, f13a1.S, f3.L, f3.S, f5.L, fas.S, faslg.L, faslg.S, fermt3.L, fgg.L, fgg.S, flt3.L, flt3.S, foxp3.L, foxp3.S, fto.L, g6pc3.L, gata1.L, gata1.S, gfi1.L,
gfi1.S, gnas.L, gnas.S, gpx1.L, gpx1.S, gpx3.L, gpx3.S, gstm1.S, gstp1.L, gstt1.L, hax1.L, hk1.L, hk1.S, hyou1.L, hyou1.S, ifng.L, ifng.S, igf2r.L, ikzf1.L, ikzf1.S, il10.L, il10.S, il21r.L, il21r.S, il4r.L,
il4r.S, il6.L, il6.S, il6r.L, il6r.S, il6st.L, il6st.S, irf4.L, irf4.S, irf8.L, irf8.S, itgb2.L, itpa.L, itpa.S, jagn1.L, jagn1.S, kdsr.L, kit.L, kit.S, krasl.L, krasl.S, lbr.L, lbr.S, lig4.L, lyst.L,
magt1.L, magt1.S, malt1.L, malt1.S, mbl2.L, mdm2.L, mdm2.S, met.L, met.S, mki67.L, mki67.S, ms4a1.L, mthfr.L, mthfr.S, mtr.L, mtrr.L, myb.L, myb.S, myc.L, myc.S, myd88.L, myd88.S, ncf1.L, ncf1.S, ncf2.L,
ncf4.L, ncf4.S, nefh.L, nefh.S, nfatc2.L, nfatc2.S, nfkbia.L, nfkbia.S, nono.L, notch2.L, notch2.S, nox1.L, nqo1.L, nras.L, pecam1.L, pecam1.S, plat.L, pold1.L, prdm1.L, prdm1.S, rag1.L, rag1.S, rag2.S, ranbp2.L, ranbp2.S,
rbp1.L, rbp1.S, robo1.L, robo1.S, sdc1.L, sdc1.S, sec61a1.L, sec61a1.S, serpinf1.L, slco1b3.L, slco1b3.S, sod2.L, sod2.S, sparc.L, sparc.S, srp54.L, srp54.S, srp68.L, srp68.S, stat2.L, stat2.S, stat3.L, stat5b.L, stat5b.S, stat6.L,
stat6.S, tert.L, tgfb1.L, tgfb1.S, tlr9.L, tnf.L, tnf.S, tp53.L, tp53.S, tpmt.L, tyk2.L, tyms.L, usb1.L, vegfa.L, vegfa.S, vps45.S, was.L, was.S, wdr1.L, wdr1.S, wipf1.L, wipf1.S, xdh.L, xdh.S, xpo5.S,
xrcc1.L, xrcc1.S, xrcc3.L, xrcc4.L, xrcc5.L, znf341.L

Disease: leukocyte disease
A hematopoietic system disease that is located in white blood cells.
Identifier: DOID:9500
Synonyms: leukocyte disorder; leukocyte disorders
Parent terms: is a hematopoietic system disease
Child terms with annotated genes: immunodeficiency 108 (2); hereditary neutrophilia (1); immunodeficiency 32B (2); aggressive NK-cell leukemia (2); leukostasis (1); phagocyte bactericidal dysfunction (28); mastocytosis (6); leukopenia (77); leukocyte adhesion deficiency (2); B-cell lymphoma (179); infectious mononucleosis (9); Leukocytosis (2); Eosinophilia (25); Pelger-Huet anomaly (2)
